Transcription factor: ZNF236 (zinc finger protein 236)
Species: Homo sapiens
Database: ChEA3 tissue library, brain
Content: genes co-expressed with the factor in samples of this tissue

Co-expressed genes (300):
LRP1B, LRRC7, SMG1P1, MACF1, HERC1, DST, MYO9A, EPHA6, RYR2, ADGRB3, TTN, ZNF483, SYNE1, DMD, DGKI, VPS13C, GXYLT1P3, C4orf50, BLTP1, BTBD8, ANKRD36BP2, RGPD8, NRSN1, BLOC1S6, PCDH9,
CSMD3, VPS13A, GRIA2, NEDD4, MYCBP2, AP000769.1, KPNA5, UNC80, NBEA, TAOK1, FAT3, GRIN2B, CDKL5, AKT3, DOCK4, DNAH7, VPS13D, DLG2, PEG3, ANK2, SLC8A1, NALCN, ARHGEF12, SMG1P3, SPTBN1,
MAP2, TNIK, HYDIN2, CACNA1E, ARAP2, PCLO, NFAT5, CSRNP3, TMEM45A, GUCY1A2, RPL39P29, NTRK3, RIMS1, STXBP5L, HECW2, FUT9, RPAP2, NRXN1, GABRA4, FAM241A, B3GALT2, WDFY3, FTO, CTB-127M13.1, ERC2,
SULT1B1, CCDC7, WDPCP, TBC1D8B, NTAN1P3, RELCH, UBR3, RABGAP1L, CFLAR, DGKB, MAGI2, KIAA1328, LYST, GRM5, MRTFB, SLC4A10, KALRN, ATP9B, SLC38A6, EXOC6B, AKAP11, FMN1, FRK, RYR3, CSMD1,
KCNA4, ASH1L, ARHGAP20, EML2, ATP8A1, DPY19L2P1, MYO5A, PPFIA2, GRIK2, RIMBP3, LRRK2, BIRC6, ARHGAP32, KCNMA1, ZDBF2, ATRNL1, NF1, TMEM132B, ANKRD53, PLCB1, RAPGEF2, MCTP1, ANKRD36, ALMS1, ROCK2,
ERBB4, ARHGAP5, SMG1, MIPOL1, DMXL2, MCF2L2, SAMD12, PDE4DIP, CACNB4, TMOD2, NAV3, OTOGL, RP11-667F9.1, AC090625.1, LNPEP, RALGAPA1, TMEM212, SYT16, CFAP54, FAM169A, RASGRF2, KCNB1, ATP13A4, RP11-556G22.1, ARHGAP21,
TMSB4XP6, SLC1A2, ADGRL3, ZNF831, AKAP5, ANK3, CLASP2, GABRB1, GNPTAB, DOCK9, ATP2B1, PTPRM, MYT1L, PTPN4, RIMS2, MDN1, HECTD1, RGPD6, WDR17, LMO7, DLG1, MPDZ, IQCJ, GRM7, INTU,
FRMPD4, XAF1, ASTN2, MAN1A2, CCDC144A, UGGT2, IGLVI-56, GABRA2, HIVEP2, LONRF2, SCN8A, SCN2A, ATXN1, FLRT2, TANC2, MDGA2, SACS, CHL1, PCNX1, RANBP3L, FRY, KLHL24, APC, ADAM32, ZDHHC23,
SGIP1, REPS2, PPP4R4, GRIA3, SMARCA2, PTK2, AMY2B, DNAH6, FSIP2, NETO1, SHC3, ZBBX, CCDC125, SORBS1, STXBP5, GCC2, SCN1A, COL24A1, EPB41L2, JAKMIP1, KIF1B, ADAMTSL3, ERCC6, KCNH1, IL1RAPL1,
CDH9, SECISBP2L, NOPCHAP1, ZNF727, PAK3, SORL1, PTPRD, FAM228B, SOD2, HIPK3, CPLANE1, RP11-47I22.4, KYNU, DMXL1, WDR74, REL, STRN, DOP1A, PPP1R9A, ARHGAP26, ABCA6, SORCS3, ZNF638, HRNR, GOLGB1,
NEGR1, AJAP1, HELZ, CNTNAP3B, BRAF, ZSCAN30, ERC1, KCTD16, ITPR2, NDUFS1, TMTC1, MAP3K5, HOMER1, PRKCB, ASB3, TULP4, TNR, PCM1, TTLL7, RANBP2, SLMAP, ERICH3, SLK, HOOK1, UNC13C,
SHISA9, KCNE4, ERVW-1, INPP4B, UBE3A, HTR4, ODF2L, AL023806.1, BDP1, AKAP6, SNX18P3, ST8SIA3, ZNF460, DOK6, TIGD1, SZT2, GPR179, B4GALNT2, HERC2, DDX6, CAPS2, SLC16A7, PREX2, RB1CC1, CHD6
